# negative regulation of interleukin-2 production (GO:0032703)

Organism: Homo sapiens
Source: miEAA, GO Annotations mature

microRNAs (1):
hsa-miR-181c-5p
